# positive regulation of bone mineralization involved in bone maturation

Organism: Sus scrofa
Source: Gene Ontology annotations
Aspect: biological process
Evidence codes: IEA electronic annotation; ISS sequence or structural similarity

Any process that activates or increases the frequency, rate or extent of bone mineralization involved in bone maturation.

Genes annotated directly (3):
- LTF (lactotransferrin): involved in, ISS
- BMP2 (bone morphogenetic protein 2): involved in, IEA
- ACTN3 (actinin alpha 3): involved in, IEA

Identifier: GO:1900159
Synonyms: up regulation of bone mineralization involved in bone maturation; up-regulation of bone mineralization involved in bone maturation; upregulation of bone mineralization involved in bone maturation
Parent terms: is a positive regulation of bone mineralization
Regulates: positively regulates bone mineralization involved in bone maturation
